GO term: cadmium ion binding
Species: Bos taurus
Database: Gene Ontology annotations
Description: Binding to a cadmium ion (Cd).
Identifier: GO:0046870
Synonyms: cadmium binding; Cd ion binding
Parent terms: is a transition metal ion binding
Aspect: molecular function
Evidence codes: IBA biological aspect of ancestor; IEA electronic annotation; ISS sequence or structural similarity

Genes annotated directly (3):
- LOC112441543 (natural resistance-associated macrophage protein 2-like): enables, IBA
- MT3 (metallothionein 3): enables, ISS; IEA
- SLC11A2 (solute carrier family 11 member 2): enables, IBA
